Organism: Canis lupus familiaris
Source: Gene Ontology annotations
Aspect: cellular component
Evidence codes: IBA biological aspect of ancestor; IEA electronic annotation

Genes annotated directly (3):
- A0A8I3N2M5: part of, IEA
- ELOB (elongin B): part of, IEA; IBA
- VHL (von Hippel-Lindau tumor suppressor): part of, IBA

GO term: VCB complex
A protein complex that possesses ubiquitin ligase activity; the complex is usually pentameric; for example, in mammals the subunits are pVHL, elongin B, elongin C, cullin-2 (Cul2), and Rbx1.
Identifier: GO:0030891
Synonyms: pVHL-elongin C-elongin B complex; VHL complex; von Hippel-Lindau tumor suppressor complex
Parent terms: is a cytoplasmic ubiquitin ligase complex
